Organism: Homo sapiens
Source: Enrichr library Rummagene signatures
Set type: gene sets mined from supplementary tables of open-access papers
Resource: https://rummagene.com/

Labelled down (138):
- SLC25A44 (solute carrier family 25 member 44)
- CAPSL (calcyphosine like)
- TMEM234 (transmembrane protein 234)
- TTC39A (tetratricopeptide repeat domain 39A)
- KLHDC7A (kelch domain containing 7A)
- CFAP73 (cilia and flagella associated protein 73)
- TUBA3C (tubulin alpha 3c)
- CFAP251 (cilia and flagella associated protein 251)
- CDKN1C (cyclin dependent kinase inhibitor 1C)
- PLA2G4F (phospholipase A2 group IVF)
- HIP1R (huntingtin interacting protein 1 related)
- GSTM3 (glutathione S-transferase mu 3)
- FBXO6 (F-box protein 6)
- MESP1 (mesoderm posterior bHLH transcription factor 1)
- ZMYND10 (zinc finger MYND-type containing 10)
- SNX24 (sorting nexin 24)
- VWA3A (von Willebrand factor A domain containing 3A)
- HBEGF (heparin binding EGF like growth factor)
- WDR38 (WD repeat domain 38)
- TMEM86A (transmembrane protein 86A)
- PLP1 (proteolipid protein 1)
- DENND2B (DENN domain containing 2B)
- PPL (periplakin)
- PHLDA2 (pleckstrin homology like domain family A member 2)
- CFAP126 (cilia and flagella associated protein 126)
- CDKN1A (cyclin dependent kinase inhibitor 1A)
- BCAR1 (BCAR1 scaffold protein, Cas family member)
- SV2B (synaptic vesicle glycoprotein 2B)
- MORN4 (MORN repeat containing 4)
- CFAP90 (cilia and flagella associated protein 90)
- LGI1 (leucine rich glioma inactivated 1)
- CPLX3 (complexin 3)
- GDA (guanine deaminase)
- HPGD (15-hydroxyprostaglandin dehydrogenase)
- TMEM141 (transmembrane protein 141)
- RSPH4A (radial spoke head component 4A)
- TDG (thymine DNA glycosylase)
- EFCAB12 (EF-hand calcium binding domain 12)
- CRIP2 (cysteine rich protein 2)
- STX2 (syntaxin 2)
- FAM3D (FAM3 metabolism regulating signaling molecule D)
- HSD17B14 (hydroxysteroid 17-beta dehydrogenase 14)
- MAGEH1 (MAGE family member H1)
- FADS2 (fatty acid desaturase 2)
- GDF15 (growth differentiation factor 15)
- SLC2A6 (solute carrier family 2 member 6)
- MPZL2 (myelin protein zero like 2)
- SLC16A13 (solute carrier family 16 member 13)
- SPEF1 (sperm flagellar and cilia associated 1)
- ISOC2 (isochorismatase domain containing 2)
- MUC20 (mucin 20, cell surface associated)
- ENOPH1 (enolase-phosphatase 1)
- TMEM87B (transmembrane protein 87B)
- FSD1L (fibronectin type III and SPRY domain containing 1 like)
- MUC4 (mucin 4, cell surface associated)
- MARVELD2 (MARVEL domain containing 2)
- LRRC8A (leucine rich repeat containing 8 VRAC subunit A)
- FXYD3 (FXYD domain containing ion transport regulator 3)
- TSPAN1 (tetraspanin 1)
- TPPP (tubulin polymerization promoting protein)
- RHBDD2 (rhomboid domain containing 2)
- PHGR1 (proline, histidine and glycine rich 1)
- ARMC3 (armadillo repeat containing 3)
- RASA3 (RAS p21 protein activator 3)
- STXBP2 (syntaxin binding protein 2)
- RTL8A (retrotransposon Gag like 8A)
- LRRC26 (leucine rich repeat containing 26)
- GPR37 (G protein-coupled receptor 37)
- JUND (JunD proto-oncogene, AP-1 transcription factor subunit)
- P2RY2 (purinergic receptor P2Y2)
- GOLPH3L (golgi phosphoprotein 3 like)
- NDRG4 (NDRG family member 4)
- LRRC43 (leucine rich repeat containing 43)
- PTGS1 (prostaglandin-endoperoxide synthase 1)
- RAB27A (RAB27A, member RAS oncogene family)
- DNAI3 (dynein axonemal intermediate chain 3)
- PGC (progastricsin)
- RTL8B (retrotransposon Gag like 8B)
- DNAH9 (dynein axonemal heavy chain 9)
- TMC6 (transmembrane channel like 6)
- STARD3NL (STARD3 N-terminal like)
- P4HB (prolyl 4-hydroxylase subunit beta)
- TMEM184B (transmembrane protein 184B)
- CYP4B1 (cytochrome P450 family 4 subfamily B member 1)
- SERINC2 (serine incorporator 2)
- CWH43 (cell wall biogenesis 43 C-terminal homolog)
- MAP3K19 (mitogen-activated protein kinase kinase kinase 19)
- COMMD2 (COMM domain containing 2)
- CCPG1 (cell cycle progression 1)
- CASP7 (caspase 7)
- FOXJ1 (forkhead box J1)
- SAMD15 (sterile alpha motif domain containing 15)
- SCG2 (secretogranin II)
- CFAP91 (cilia and flagella associated protein 91)
- LRRC10B (leucine rich repeat containing 10B)
- GPR153 (G protein-coupled receptor 153)
- CFAP276 (cilia and flagella associated protein 276)
- KLK1 (kallikrein 1)
- CALML4 (calmodulin like 4)
- TUBA3D (tubulin alpha 3d)
- CFAP45 (cilia and flagella associated protein 45)
- VSIG10L (V-set and immunoglobulin domain containing 10 like)
- RTL8C (retrotransposon Gag like 8C)
- TEKT2 (tektin 2)
- HAO1 (hydroxyacid oxidase 1)
- SLC2A5 (solute carrier family 2 member 5)
- PUDP (pseudouridine 5'-phosphatase)
- PHTF1 (putative homeodomain transcription factor 1)
- MYO1G (myosin IG)
- CYP1B1 (cytochrome P450 family 1 subfamily B member 1)
- ABHD5 (abhydrolase domain containing 5, lysophosphatidic acid acyltransferase)
- PLXNB2 (plexin B2)
- PLA2G4E (phospholipase A2 group IVE)
- RNF157 (ring finger protein 157)
- DENND6B (DENN domain containing 6B)
- TGM2 (transglutaminase 2)
- AGR3 (anterior gradient 3, protein disulphide isomerase family member)
- COL22A1 (collagen type XXII alpha 1 chain)
- PRR29 (proline rich 29)
- CFAP77 (cilia and flagella associated protein 77)
- CFAP107 (cilia and flagella associated protein 107)
- TPST1 (tyrosylprotein sulfotransferase 1)
- MAP1A (microtubule associated protein 1A)
- KAT2B (lysine acetyltransferase 2B)
- SHROOM1 (shroom family member 1)
- TMPRSS2 (transmembrane serine protease 2)
- TLL2 (tolloid like 2)
- NPR1 (natriuretic peptide receptor 1)
- LMAN1L (lectin, mannose binding 1 like)
- SP6 (Sp6 transcription factor)
- TMEM121B (transmembrane protein 121B)
- CFAP119 (cilia and flagella associated protein 119)
- ZNF473 (zinc finger protein 473)
- MLF1 (myeloid leukemia factor 1)
- AQP3 (aquaporin 3 (Gill blood group))
- SLC9A1 (solute carrier family 9 member A1)
- CLXN (calaxin)
- USP51 (ubiquitin specific peptidase 51)

Gene set: PMC8113490-41467 2021 23055 MOESM6 ESM.xlsx-Figure 6-Dn 2
Study: PMC8113490
